Organism: Homo sapiens
Source: Gene Ontology annotations
Aspect: biological process
Evidence codes: IBA biological aspect of ancestor; IEA electronic annotation; ISS sequence or structural similarity

Genes annotated directly (2):
- BICD2 (BICD cargo adaptor 2): involved in, ISS; IBA; IEA
- BICD1 (BICD cargo adaptor 1): involved in, IBA; ISS PMID:19825938

Further genes annotated to more specific terms (11):
KIF3A BBS4 PCM1 DCTN1 CEP19 CCDC120 NINL MAP1S HOOK3 CCDC68 NIN

GO term: microtubule anchoring at microtubule organizing center
Any process in which a microtubule is maintained in a specific location in a cell by attachment to a microtubule organizing center.
Identifier: GO:0072393
Synonyms: microtubule anchoring at microtubule organising centre; microtubule anchoring at MTOC
Parent terms: is a microtubule anchoring
Child terms with annotated genes: microtubule anchoring at centrosome (11)
